# osteogenesis imperfecta

Organism: Homo sapiens
Source: Harmonizome dataset DISEASES Curated Gene-Disease Association Evidence Scores
Set type: disease
Association: gene-disease associations by integrating evidence from manual literature curation
Measurement: association by literature curation

An osteochondrodysplasia that has_material_basis_in a deficiency in type-I collagen which results_in brittle bones and defective connective tissue. (Human Disease Ontology, DOID_12347)

Genes (17):
PLOD2 COL1A1 SPG7 IFITM5 SERPINF1 CRTAP FKBP10 SERPINH1 PPIB P3H1 BMP1 TMEM38B ANO5 SP7 LRP5 COL1A2 WNT1
